oocyte development
Drosophila melanogaster, Gene Ontology annotations

The process whose specific outcome is the progression of an oocyte over time, from initial commitment of the cell to its specific fate, to the fully functional differentiated cell.

Identifier: GO:0048599
Parent terms: is a germ cell development; part of oocyte differentiation
Child terms with annotated genes: oocyte growth (6); oocyte maturation (4); oocyte construction (119); oocyte morphogenesis (3)
Aspect: biological process
Evidence codes: IDA direct assay; IMP mutant phenotype

Genes annotated directly (9):
- Set2 (SET domain containing 2): involved in, IDA PMID:34878097
- del (deadlock): involved in, IMP PMID:16616913
- Sec5 (Secretory 5): involved in, IMP PMID:15955846
- pAbp (poly(A) binding protein): involved in, IMP PMID:21782810
- snRNA:U7 (small nuclear RNA U7): involved in, IMP PMID:16495235
- msl-3 (male-specific lethal 3): involved in, IDA PMID:34878097
- Rok (Rho kinase): involved in, IMP PMID:16887114
- Rab11 (Rab11): involved in, IMP PMID:17715175
- Mos (Mos oncogene): involved in, IMP PMID:14711418

Further genes annotated to more specific terms (128):
14-3-3epsilon, 14-3-3zeta, alpha-Spec, aPKC, armi, asun, aub, bai, baz, BicD, bru1, btz, capt, capu, CG7483, chb, Chc, chic, cic, CkIIalpha, CkIIbeta, cnc, cni, CSN5, csul,
cuff, cup, DCP1, DCP2, DCTN2-p50, Dg, Dhc64C, dlg1, dpp, ea, Egfr, egh, egl, Elp6, enc, exu, flw, Fmr1, fry, fs(1)K10, gammaTub37C, Ge-1, glo, Gprk2, Grip128,
Grip75, grk, gus, heph, Hrb27C, Hsp83, IKKepsilon, ItgaPS4, ItgaPS5, jagn, jvl, Khc, Kots, krimp, l(2)gl, lic, Lis-1, Lkb1, loco, lost, lsn, mael, mago, Mer, milt,
mir-184, Moe, mon2, msps, muskelin, nanos, Nup154, orb, osk, papi, par-1, Pat1, Pka-C1, Pka-R1, psq, qin, Rab6, Ras85D, Rbsn-5, rump, scb, scrib, sel, sktl, sll,
slmb, SmD3, smg, Smn, sog, spir, spn-E, spn-F, spz, sqd, sqh, Sry-delta, stau, swa, Syp, Tbcb, tej, tld, Tm1, tsu, tud, vas, vls, Vps25, Vps36,
wbl, wek, wisp
